# negative regulation of hematopoietic stem cell differentiation

Organism: Macaca mulatta
Source: Gene Ontology annotations
Aspect: biological process
Evidence codes: IEA electronic annotation

Any process that stops, prevents or reduces the frequency, rate or extent of hematopoietic stem cell differentiation.

Genes annotated directly (3):
- HSPA9 (heat shock protein family A (Hsp70) member 9): involved in, IEA
- NFE2L2 (NFE2 like bZIP transcription factor 2): involved in, IEA
- TCF15 (transcription factor 15): involved in, IEA

Identifier: GO:1902037
Synonyms: down regulation of haematopoietic stem cell differentiation; down regulation of haemopoietic stem cell differentiation; down regulation of hematopoietic stem cell differentiation; down regulation of hemopoietic stem cell differentiation; down-regulation of haematopoietic stem cell differentiation; down-regulation of haemopoietic stem cell differentiation
Parent terms: is a negative regulation of hematopoietic progenitor cell differentiation; is a regulation of hematopoietic stem cell differentiation; is a negative regulation of stem cell differentiation
Regulates: negatively regulates hematopoietic stem cell differentiation
